# NCOA1 (nuclear receptor coactivator 1)

Organism: Homo sapiens
Source: ChEA3 tissue library, prostate
Content: genes co-expressed with the factor in samples of this tissue

Co-expressed genes (300):
BMPR2, EPM2AIP1, ATRX, TLK1, PARD3B, AFF4, MAGI1, SETD5, KMT2E, TNRC6B, TNRC6C, KMT2C, SERINC5, SYNRG, GOLGB1, KIDINS220, FAM13B, BICRAL, KIAA0232, ZNF652, RANBP2, RABGAP1, CHD6, ZNF852, ZNF275,
SECISBP2L, LONP2, RNF144A, ZNF91, LPP, CDC42BPA, BRD10, NAIP, USF3, ZNF197, EP300, ZNF708, NCOR1, PHF12, BPTF, TTC21B, SETBP1, ZNF782, FYCO1, ACADSB, NKTR, ATOSA, MRTFB, TANC1, AFF1,
TNRC6A, LATS1, ARFGEF3, UBN2, TBC1D9, NFAT5, MAP3K13, ZMAT1, GCC2, SAR1B, ATXN7L1, ZNF780B, ZNF721, WDFY3, PLEKHM3, KIF5C, TTC3, MAP3K2, RABEP1, EIF4E3, ARID2, MIA3, MTCL2, PPP3CA, ARHGAP6,
MFSD6, ZNF528, ICA1L, MPDZ, CCDC149, SCAF8, WNK3, ERGIC1, NFIA, FOXO3, KANSL1L, SCARB2, ANKRD12, MAML3, MECP2, KAT6A, KIAA1958, TET2, ANKHD1, ZNF621, GRK3, PTPN4, ATP11B, SON, TSHZ1,
RP11-124L9.2, CALD1, HEATR5B, APBA1, STEAP2, BOD1L1, FARP2, POU2F1, DDX6, XRN1, EPB41L5, RC3H1, ZNF480, CCDC186, ZNF880, UBR3, SASH1, MERTK, PCMTD1, IQGAP2, SOBP, ZKSCAN1, IL1R1, AAK1, ZNF737,
GHR, NUDT9, NAALADL2, PHC3, HELZ, RNF103, NEK1, CYP4V2, BLTP1, PTPN18, ATP7A, PDS5B, GARNL3, FAM193A, PRR14L, HIBCH, GUCY1A1, DCAF16, TSHZ2, RGPD6, KANSL3, FAM117B, AHI1, ADARB1, CAB39L,
TC2N, NFIC, PTCH1, HIPK2, MED28, ZNF189, MKLN1, UBXN2B, RAPGEF2, SLC30A4, UTRN, MBD5, ZNF493, SNED1, SIMC1, ZNF808, CAPN7, TAOK3, TET3, BRAF, ANKRD44, USP34, TRIP11, SORBS2, ZNF483,
GOLGA4, XPNPEP3, CLASP2, RYBP, GPM6B, ICA1, CCNI, ZNF320, GK5, ZFYVE16, TULP4, DDX17, ZNF462, HLF, INO80D, ZNF264, EPC2, ALG13, C1orf21, ZNF417, ZNF217, PCGF3, ARHGEF9, PLA2G12A, CEP68,
FBXO25, BAZ2B, MPV17L, ATXN7, SPDYE16, ZNF75D, OGG1, SMARCA2, TFDP2, ARRDC3, LRIG1, AL354822.1, RBM5, ZBTB37, RP11-848G14.5, ZNF518B, ARB2A, ZNF814, TTLL3, SHROOM3, NUDT16, MEIS1, RNF150, ZNF559, TTC3P1,
CBFA2T2, CRYBG3, DIAPH2, GRHL2, FBXL7, ANK3, PREX2, ZFP14, KLF9, FAM120B, ZNF280D, TJP1, KDM5D, LRBA, ZNF148, ATXN2, ANKRD17, CRMP1, ZNF542P, ARID1B, PLCB4, SPG11, MAPK10, KMT2A, RNF180,
C9orf152, ELF2, WDR33, MAK, RAB6C, GTF2IRD2B, SETD2, TMCC1, MTERF4, RANBP3L, VPS53, ANKHD1-EIF4EBP3, KIF1B, ZNF606, RELCH, RBM47, ZNF587, BIRC6, TACC1, HOOK3, CD302, COL4A3, GARRE1, ZNF431, AASS,
CNTN3, ZNF236, AC010970.2, FNIP1, ATAD2B, ANKAR, ARHGAP32, CRIPAK, SLAIN2, ZNF701, KCND3, AP000347.2, ADAM22, ATXN1, CCNT2, PCDHGA4, ZNF776, ZNF470, NHSL2, CLHC1, TTC21A, SENP6, LCOR, DOP1B, WDR7
